# microvillus organization

Organism: Homo sapiens
Source: Harmonizome dataset GO Biological Process Annotations 2025
Set type: biological process
Association: gene-biological process associations from curated gene annotations
Measurement: association by literature curation

A process that is carried out at the cellular level which results in the assembly, arrangement of constituent parts, or disassembly of a microvillus, a thin cylindrical membrane-covered projection on the surface of a cell. (Gene Ontology, GO_0032528)

Genes (14):
EZR FXYD5 MAP4K4 MINK1 NHERF1 RAP1A RAP1B RAP2A RAP2B RAP2C RAPGEF2 RAPGEF6 STK26 TNIK

Link: http://amigo.geneontology.org/amigo/term/GO:0032528
